GAN (Homo sapiens): relations recorded in curated interaction databases

GAN interacts with ACTBL2 (BioGRID) [PMID 26460568]; ACTG1 (BioGRID) [PMID 26460568]; AJUBA (BioGRID) [PMID 33961781]; ALMS1 (BioGRID) [PMID 26460568]; ANKRD36 (BioGRID) [PMID 26460568]; ANKRD36B (BioGRID) [PMID 26460568]; APBB2 (BioGRID) [PMID 26460568]; ARHGEF1 (BioGRID) [PMID 26460568]; ARHGEF12 (BioGRID) [PMID 26460568]; ATAD3A (BioGRID) [PMID 26460568]; ATG16L1 (IntAct/BioGRID) [PMID 20562859, 30770803]; BAD (BioGRID) [PMID 33961781]; BCLAF1 (BioGRID) [PMID 26460568]; CACNA1H (BioGRID) [PMID 26460568]; CARMIL1 (BioGRID) [PMID 26460568]; CBY1 (IntAct/BioGRID) [PMID 27173435]; CCDC73 (BioGRID) [PMID 26460568]; CCT2 (BioGRID) [PMID 26460568]; CCT3 (BioGRID) [PMID 26460568]; CCT4 (BioGRID) [PMID 26460568]; CCT5 (BioGRID) [PMID 26460568]; CCT6A (BioGRID) [PMID 26460568]; CCT6B (BioGRID) [PMID 26460568]; CCT7 (BioGRID) [PMID 26460568]; CCT8 (BioGRID) [PMID 26460568].
GAN interacts with CEBPZ (BioGRID) [PMID 26460568]; CELSR3 (BioGRID) [PMID 26460568]; CEP72 (BioGRID) [PMID 26460568]; CFAP44 (BioGRID) [PMID 26460568]; CHML (BioGRID) [PMID 35831314]; CIP2A (BioGRID) [PMID 26460568]; CLASP1 (BioGRID) [PMID 26460568]; CLUH (BioGRID) [PMID 35831314]; COL6A3 (BioGRID) [PMID 26460568]; CPEB1 (IntAct/BioGRID) [PMID 28514442, 33961781]; CROCC (BioGRID) [PMID 26460568]; CSPP1 (IntAct/BioGRID) [PMID 26186194, 28514442]; CTNNA2 (BioGRID) [PMID 26460568]; CTU1 (IntAct/BioGRID) [PMID 28514442, 33961781]; CUL3 (IntAct/BioGRID) [PMID 15983046, 21145461, 31944090, 35563538, 35831314]; CUX1 (BioGRID) [PMID 26460568]; DCDC1 (BioGRID) [PMID 26460568]; DES (BioGRID) [PMID 33961781]; DLG5 (BioGRID) [PMID 26460568]; DMD (BioGRID) [PMID 26460568]; DNAH10 (BioGRID) [PMID 26460568]; DNAH6 (BioGRID) [PMID 26460568]; DNAH8 (BioGRID) [PMID 26460568]; DNAJC10 (BioGRID) [PMID 26460568]; DNHD1 (BioGRID) [PMID 26460568].
GAN interacts with DST (BioGRID) [PMID 26460568]; DYNC2H1 (BioGRID) [PMID 26460568]; EEF2 (BioGRID) [PMID 26460568]; EEFSEC (BioGRID) [PMID 26460568]; EIF3A (BioGRID) [PMID 26460568]; EIF3B (BioGRID) [PMID 26460568]; EIF3C (BioGRID) [PMID 26460568]; EIF3D (BioGRID) [PMID 26460568]; EIF3I (BioGRID) [PMID 26460568]; EIF3L (BioGRID) [PMID 26460568]; EIF4A1 (BioGRID) [PMID 26460568]; EIF4B (BioGRID) [PMID 26460568]; EPX (BioGRID) [PMID 26460568]; ESR2 (BioGRID) [PMID 29509190]; GFAP (BioGRID) [PMID 33961781]; GLMN (BioGRID) [PMID 35831314]; GOT1 (BioGRID) [PMID 33961781]; GPR101 (BioGRID) [PMID 26460568]; GTPBP3 (BioGRID) [PMID 35831314]; H2AX (IntAct/BioGRID) [PMID 28514442, 33961781]; HAUS8 (BioGRID) [PMID 33961781]; HELZ (BioGRID) [PMID 26460568]; HNRNPA1 (BioGRID) [PMID 26460568]; HNRNPC (BioGRID) [PMID 26460568]; HNRNPF (BioGRID) [PMID 26460568].
GAN interacts with HNRNPH1 (BioGRID) [PMID 26460568]; HNRNPM (BioGRID) [PMID 26460568]; HNRNPU (BioGRID) [PMID 26460568]; HOXA3 (BioGRID) [PMID 26460568]; HSP90AA1 (BioGRID) [PMID 22939624, 26460568]; HSP90AB1 (IntAct/BioGRID) [PMID 22939624, 26460568]; HSPA1A (BioGRID) [PMID 26460568]; HSPA1B (BioGRID) [PMID 26460568]; HSPA1L (BioGRID) [PMID 26460568]; HSPA2 (BioGRID) [PMID 26460568]; HSPA6 (BioGRID) [PMID 26460568]; HSPA7 (BioGRID) [PMID 26460568]; HSPA8 (BioGRID) [PMID 26460568]; HSPA9 (BioGRID) [PMID 26460568]; HSPD1 (BioGRID) [PMID 26460568]; HYCC1 (BioGRID) [PMID 26460568]; IGSF3 (BioGRID) [PMID 26460568]; INA (IntAct/BioGRID) [PMID 26460568, 28514442, 33961781]; INPP5K (BioGRID) [PMID 33961781]; IRAG2 (BioGRID) [PMID 26460568]; KBTBD8 (IntAct/BioGRID) [PMID 28514442, 33961781]; KCTD5 (BioGRID) [PMID 26460568]; KIF11 (BioGRID) [PMID 26460568]; KIF21B (BioGRID) [PMID 26460568]; KIFC3 (BioGRID) [PMID 26460568].
GAN interacts with KRT1 (BioGRID) [PMID 26460568]; KRT10 (BioGRID) [PMID 26460568]; KRT14 (BioGRID) [PMID 33961781]; KRT16 (BioGRID) [PMID 33961781]; KRT17 (BioGRID) [PMID 29859926]; KRT27 (BioGRID) [PMID 33961781]; KRT31 (BioGRID) [PMID 33961781]; KRT32 (BioGRID) [PMID 33961781]; KRT33B (BioGRID) [PMID 33961781]; KRT37 (BioGRID) [PMID 33961781]; KRT38 (BioGRID) [PMID 33961781]; KRT6B (BioGRID) [PMID 26460568]; KRT73 (BioGRID) [PMID 33961781]; KRT75 (BioGRID) [PMID 33961781]; KRT82 (BioGRID) [PMID 26460568]; KRT84 (BioGRID) [PMID 26460568]; LMNB2 (BioGRID) [PMID 26460568]; LNP1 (BioGRID) [PMID 33961781]; MAP1B (IntAct/BioGRID/HPRD) [PMID 12147674]; MAP4K3 (BioGRID) [PMID 26460568]; MAST2 (BioGRID) [PMID 26460568]; MRPL39 (BioGRID) [PMID 26460568]; MRPS26 (BioGRID) [PMID 33961781]; MTHFD1 (BioGRID) [PMID 26460568]; MUC5AC (BioGRID) [PMID 26460568].
GAN interacts with MXRA5 (BioGRID) [PMID 26460568]; MYH14 (BioGRID) [PMID 26460568]; MYO18A (BioGRID) [PMID 26460568]; NCL (BioGRID) [PMID 26460568]; NEFH (BioGRID) [PMID 26460568]; NEFL (BioGRID) [PMID 26460568]; NEFM (IntAct/BioGRID) [PMID 26460568, 28514442, 33961781]; NINL (BioGRID) [PMID 26460568]; NPM1 (BioGRID) [PMID 26460568]; NUDCD3 (IntAct/BioGRID) [PMID 25036637, 28514442, 33961781]; NUP160 (BioGRID) [PMID 26460568]; OR2A4 (BioGRID) [PMID 33961781]; OXA1L (BioGRID) [PMID 26460568]; PABPC1 (BioGRID) [PMID 26460568]; PABPC3 (BioGRID) [PMID 26460568]; PABPC4 (BioGRID) [PMID 26460568]; PAK5 (BioGRID) [PMID 33961781]; PARP14 (BioGRID) [PMID 26460568]; PCNT (BioGRID) [PMID 26460568]; PGM3 (BioGRID) [PMID 26460568]; PHLDB1 (BioGRID) [PMID 26460568]; PINK1 (BioGRID) [PMID 31300519]; PKD1 (BioGRID) [PMID 26460568]; PLCB1 (BioGRID) [PMID 26460568]; PLEC (BioGRID) [PMID 26460568].
GAN interacts with PLOD1 (BioGRID) [PMID 33961781]; PLXNA1 (BioGRID) [PMID 26460568]; POTEF (BioGRID) [PMID 26460568]; PRDX1 (BioGRID) [PMID 26460568]; PRKD1 (BioGRID) [PMID 26460568]; PRKN (IntAct) [PMID 32814053]; PRMT1 (BioGRID) [PMID 26460568]; PRMT5 (BioGRID) [PMID 26460568]; PRPF31 (BioGRID) [PMID 26460568]; PRPH (BioGRID) [PMID 26460568]; QRICH1 (IntAct/BioGRID) [PMID 28514442, 33961781]; RACK1 (BioGRID) [PMID 26460568]; RARA (BioGRID) [PMID 26460568]; RBM10 (BioGRID) [PMID 26460568]; RBX1 (BioGRID) [PMID 15983046, 35831314]; RDX (BioGRID) [PMID 33961781]; RELA (BioGRID) [PMID 25331947]; RIOK1 (BioGRID) [PMID 26460568]; RNF213 (BioGRID) [PMID 26460568]; RPL13 (BioGRID) [PMID 26460568]; RPL4 (BioGRID) [PMID 26460568]; RPL8 (BioGRID) [PMID 26460568]; RPLP0 (BioGRID) [PMID 26460568]; RPS10 (BioGRID) [PMID 26460568]; RPS13 (BioGRID) [PMID 26460568].
GAN interacts with RPS2 (BioGRID) [PMID 26460568]; RPS27A (BioGRID) [PMID 26460568]; RPS3 (BioGRID) [PMID 26460568]; RPS3A (BioGRID) [PMID 26460568]; RPS4X (BioGRID) [PMID 26460568]; RPS5 (BioGRID) [PMID 26460568]; RPS6 (BioGRID) [PMID 26460568]; RPS8 (BioGRID) [PMID 26460568]; RPS9 (BioGRID) [PMID 26460568]; RPSA (BioGRID) [PMID 26460568]; RTTN (BioGRID) [PMID 26460568]; S100A4 (BioGRID) [PMID 33961781]; SAMD4A (IntAct/BioGRID) [PMID 28514442, 33961781]; SCN1A (BioGRID) [PMID 26460568]; SCN5A (BioGRID) [PMID 26460568]; SEMA5B (BioGRID) [PMID 26460568]; SETD2 (BioGRID) [PMID 26460568]; SFN (IntAct/BioGRID) [PMID 15778465, 26186194, 36931259]; SLC13A2 (BioGRID) [PMID 33961781]; SLC25A4 (BioGRID) [PMID 26460568]; SLC25A5 (BioGRID) [PMID 26460568]; SLC25A6 (BioGRID) [PMID 26460568]; SNRPN (BioGRID) [PMID 26460568]; SPIN1 (BioGRID) [PMID 26460568]; SPINDOC (BioGRID) [PMID 26460568].
GAN interacts with SPTA1 (BioGRID) [PMID 26460568]; SPTAN1 (BioGRID) [PMID 26460568]; SPTB (BioGRID) [PMID 26460568]; SPTBN5 (BioGRID) [PMID 26460568]; SRSF7 (BioGRID) [PMID 26460568]; SSH2 (BioGRID) [PMID 26460568]; STK38 (BioGRID) [PMID 26460568]; SUGT1 (IntAct) [PMID 25036637]; SYNC (IntAct/BioGRID) [PMID 28514442, 33961781]; SYNE1 (BioGRID) [PMID 26460568]; SYNE2 (BioGRID) [PMID 26460568]; TAF1 (BIND) [PMID 12808131]; TAF8 (BioGRID) [PMID 33961781]; TBCB (IntAct/BioGRID/HPRD) [PMID 16303566, 28393858]; TCP1 (BioGRID) [PMID 26460568]; TEKT1 (BioGRID) [PMID 26460568]; TENM3 (BioGRID) [PMID 26460568]; THRAP3 (BioGRID) [PMID 26460568]; TMOD4 (BioGRID) [PMID 33961781]; TRAP1 (BioGRID) [PMID 26460568]; TRIM21 (BioGRID) [PMID 26460568]; TRRAP (BioGRID) [PMID 26460568]; TTN (BioGRID) [PMID 26460568]; TUBA1A (BioGRID) [PMID 26460568]; TUBA1B (BioGRID) [PMID 26460568].
GAN interacts with TUBA8 (BioGRID) [PMID 26460568]; TUBB (BioGRID) [PMID 26460568]; TUBB2B (BioGRID) [PMID 26460568]; TUBB3 (BioGRID) [PMID 26460568]; TUBB4A (BioGRID) [PMID 26460568]; TUBB4B (BioGRID) [PMID 26460568]; TUBB6 (BioGRID) [PMID 26460568]; TUBB8 (BioGRID) [PMID 26460568]; UBA1 (IntAct/BioGRID/HPRD) [PMID 16227972]; UPK1A (BioGRID) [PMID 33961781]; VCPIP1 (IntAct/BioGRID) [PMID 28514442, 33961781]; VHL (IntAct) [PMID 32814053]; VIM (IntAct/BioGRID) [PMID 26460568, 28514442, 31944090, 33961781]; VIRMA (BioGRID) [PMID 29507755]; WDR76 (IntAct/BioGRID) [PMID 28514442, 31353912, 33961781]; WDR77 (BioGRID) [PMID 26460568]; WIPF1 (BioGRID) [PMID 26460568]; XRCC1 (BioGRID) [PMID 26460568]; YWHAE (IntAct) [PMID 36931259]; YWHAZ (BioGRID) [PMID 35271311]; ZC3H13 (IntAct/BioGRID) [PMID 26460568, 28514442]; ZC3HC1 (BioGRID) [PMID 33961781]; ZFC3H1 (BioGRID) [PMID 26460568]; ZMYM3 (IntAct/BioGRID) [PMID 28514442, 33961781]; ZNF469 (BioGRID) [PMID 26460568].
GAN interacts with ZNF616 (BioGRID) [PMID 26460568]; ZNF618 (BioGRID) [PMID 26460568]; ZNHIT2 (BioGRID) [PMID 26460568]; ZZEF1 (BioGRID) [PMID 26460568].
GAN is in a complex with CUL3 (IntAct) [PMID 14681455, 24959344, 29249570, 29481904, 35580799]; RBX1 (IntAct) [PMID 14681455, 24959344, 29249570, 29481904, 35580799].